Gene set: positive regulation of clathrin-dependent endocytosis (GO:2000370)
Species: Caenorhabditis elegans
Database: WormEnrichr library GO Biological Process 2018
Set type: genes annotated to a Gene Ontology biological process

Genes (10):
abi-1, cdc-42, chc-1, gex-2, gex-3, itsn-1, toca-1, toca-2, wsp-1, wve-1
